aldehyde catabolic process
Canis lupus familiaris, Gene Ontology annotations

The chemical reactions and pathways resulting in the breakdown of aldehydes, any organic compound with the formula R-CH=O.

Identifier: GO:0046185
Synonyms: aldehyde breakdown; aldehyde catabolism; aldehyde degradation
Parent terms: is a aldehyde metabolic process; is a catabolic process
Child terms with annotated genes: glyoxylate catabolic process (3); pyridoxal 5'-phosphate catabolic process (1); formaldehyde catabolic process (6); methylglyoxal catabolic process (4)
Aspect: biological process
Evidence codes: IBA biological aspect of ancestor; IEA electronic annotation

Genes annotated directly (3):
- A0A8I3RZB1: involved in, IEA
- ALDH1A1 (aldehyde dehydrogenase 1 family member A1): involved in, IBA
- ALDH1A3 (aldehyde dehydrogenase 1 family member A3): involved in, IBA

Further genes annotated to more specific terms (14):
- PNKD (PNKD metallo-beta-lactamase domain containing)
- HOGA1 (4-hydroxy-2-oxoglutarate aldolase 1)
- ESD (esterase D)
- A0A8I3PX46
- ADH5 (alcohol dehydrogenase 5 (class III), chi polypeptide)
- GATD1 (glutamine amidotransferase class 1 domain containing 1)
- AGXT2 (alanine--glyoxylate aminotransferase 2)
- ADH4 (alcohol dehydrogenase 4 (class II), pi polypeptide)
- HAGHL (hydroxyacylglutathione hydrolase like)
- AGXT (alanine--glyoxylate and serine--pyruvate aminotransferase)
- HAGH (hydroxyacylglutathione hydrolase)
- A0A8I3RVG4
- A0A8I3PNC6
- PDXP (pyridoxal phosphatase)
